positive regulation of proteolysis
Gallus gallus, Gene Ontology annotations

Any process that activates or increases the frequency, rate or extent of the hydrolysis of a peptide bond or bonds within a protein.

Identifier: GO:0045862
Synonyms: positive regulation of peptidolysis; up regulation of proteolysis; up-regulation of proteolysis; upregulation of proteolysis
Parent terms: is a regulation of proteolysis; is a positive regulation of protein metabolic process
Regulates: positively regulates proteolysis
Child terms with annotated genes: positive regulation of protein processing (9); positive regulation of membrane protein ectodomain proteolysis (7)
Aspect: biological process
Evidence codes: IBA biological aspect of ancestor; IEA electronic annotation; ISS sequence or structural similarity

Genes annotated directly (2):
- CAPN3 (calpain 3): involved in, IEA; ISS
- STUB1 (STIP1 homology and U-box containing protein 1): involved in, IBA; IEA

Genes annotated directly: involved in, IEA (12):
BAK1, CYFIP2, OGT, ASPH, FGFR4, CASP8, TBC1D10A, HDAC2, FADD, TRIM32, CLN6, IST1

Further genes annotated to more specific terms (16):
- INFG (interferon gamma)
- NRDC (nardilysin convertase)
- ANXA2 (annexin A2)
- RHBDD1 (rhomboid domain containing 1)
- LOC423176 (astacin like metalloendopeptidase 1)
- MELTF (melanotransferrin)
- CCBE1 (collagen and calcium binding EGF domains 1)
- TNFRSF1B (TNF receptor superfamily member 1B)
- FGF2 (fibroblast growth factor 2)
- GSN (gelsolin)
- BAG2 (BAG cochaperone 2)
- ADRA2A (adrenoceptor alpha 2A)
- PACSIN3 (protein kinase C and casein kinase substrate in neurons 3)
- MYH9 (myosin, heavy chain 9, non-muscle)
- SNX33 (sorting nexin 33)
- ADAM8 (ADAM metallopeptidase domain 8)
